type III transforming growth factor beta receptor binding
Rattus norvegicus, Gene Ontology annotations

Binding to a type III transforming growth factor beta receptor.

Identifier: GO:0034714
Synonyms: TGF-beta type III binding; transforming growth factor beta receptor type III binding; type IIII TGF-beta binding
Parent terms: is a transforming growth factor beta receptor binding
Aspect: molecular function
Evidence codes: IEA electronic annotation; ISO sequence orthology; ISS sequence or structural similarity

Genes annotated directly (4):
- Tgfb3 (transforming growth factor, beta 3): enables, ISS; ISO
- Tgfb1 (transforming growth factor, beta 1): enables, ISS; IEA; ISO
- Tgfb2 (transforming growth factor, beta 2): enables, ISO
- Tgfbr2 (transforming growth factor, beta receptor 2): enables, ISO
